# CAMKK2 (calcium/calmodulin dependent protein kinase kinase 2)

Organism: Homo sapiens
Source: KEA3, STRING library
Content: functional partners from STRING

Associated proteins (939):
A1BG-AS1, ABCC4, ABCG1, ABCG4, ACACA, ACACB, ACOX1, ACSL3, ACSL4, ACTA1, ACTA2, ACTB, ACTBL2, ACTC1, ACTG1, ACTG2, ACTL10, ACTL6A, ACTL6B, ACTL7A, ACTL7B, ACTL8, ACTL9, ACTR10, ACTR1A,
ACTR1B, ACTR2, ACTR3, ACTR3B, ACTR3C, ACTR8, ACTRT1, ACTRT2, ACTRT3, ADCY1, ADCY10, ADCY2, ADCY3, ADCY4, ADCY5, ADCY6, ADCY7, ADCY8, ADCY9, ADGRF3, ADIPOQ, ADIPOR1, ADIPOR2, ADK, AFF4,
AGRP, AHCTF1, AIF1, AIF1L, AK2, AK8, AK9, AKT1, AKT1S1, ALB, ALOX5, AMACR, AMPH, ANXA5, APAF1, APOE, APP, APPL1, AQP1, AQP10, AQP2, AQP3, AQP4, AQP5, AQP6,
AQP7, AQP8, AQP9, AR, ARF1, ARHGAP11A, ARHGAP32, ARHGEF10, ARHGEF10L, ARHGEF11, ARHGEF12, ARHGEF2, ARHGEF28, ARHGEF7, ARL6IP5, ATF3, ATF4, ATF6, ATG10, ATG101, ATG12, ATG13, ATG2A, ATG2B, ATG3,
ATG5, ATG7, ATIC, ATM, ATP11A, ATP2A1, ATP2A2, ATP2A3, ATP2B2, ATP2B3, ATP2B4, ATP2C1, ATP2C2, AXIN1, BANF1, BCL2, BCL2A1, BCL2L11, BCL6, BDNF, BECN1, BRD3, BRSK1, BRSK2, BTF3L4,
BUB1B-PAK6, C1QTNF2, C2CD3, CA11, CA2, CA4, CAB39, CAB39L, CABP1, CABP2, CABP4, CABP5, CABP7, CACNA1C, CALB1, CALB2, CALM1, CALM2, CALM3, CALML3, CALML4, CALML5, CALML6, CALN1, CALR,
CAMK1, CAMK1D, CAMK1G, CAMK2B, CAMK2G, CAMK2N2, CAMK4, CAMKK1, CAMKV, CAPN9, CAPS, CAPS2, CAPSL, CASP3, CASP9, CAT, CAV1, CCDC181, CCK, CCL3, CCNA2, CCNB1, CCNB2, CCNB3, CCND1,
CCND2, CCNE1, CCNG1, CCNG2, CCNI, CCNI2, CCNO, CCNP, CD34, CD5, CD80, CD8A, CD93, CDC23, CDC25A, CDC25B, CDC25C, CDC42, CDC42BPB, CDC42BPG, CDC42EP2, CDC42EP4, CDH13, CDK1, CDK14,
CDK15, CDK16, CDK17, CDK18, CDK2, CDK3, CDK4, CDK5R1, CDK6, CEP295NL, CETN1, CETN2, CETN3, CFAP97, CFD, CFL1, CFP, CHAF1A, CHAT, CHEK2, CHMP4A, CHMP4B, CHMP4C, CHP1, CHP2,
CHRFAM7A, CHRM1, CHRNA2, CHRNA3, CHRNA4, CHRNA6, CIB1, CIB2, CIB3, CIB4, CIT, CLK2, CLXN, CMPK1, CNBD2, CNOT1, CPLX1, CPT1A, CREB1, CREBBP, CREBZF, CREM, CRH, CRTC2, CSNK1D,
CSNK1E, CYCS, DAAM1, DAAM2, DAP, DAPK1, DAPK2, DAPK3, DCAF6, DCLK1, DCLK2, DCLK3, DCLRE1A, DCLRE1B, DCLRE1C, DDIT3, DDIT4, DDX27, DDX6, DECR1, DEDD, DENR, DHDDS, DIRAS1, DIRAS2,
DIS3, DIS3L, DIS3L2, DLG2, DLG4, DMD, DMPK, DMTN, DNAH1, DNAH10, DNAH11, DNAH12, DNAH17, DNAH2, DNAH3, DNAH5, DNAH6, DNAH7, DNAH8, DNAH9, DNAJA4, DNAJB13, DNASE1L3, DNHD1, DNM1L,
DPM2, DPYSL2, DRC8, DVL1, DYNC1H1, DYNC2H1, DYRK1A, DYRK2, EEF2, EEF2K, EFCAB11, EFCAB13, EFCAB3, EFCAB6, EFCAB7, EFCAB9, EFHB, EFTUD2, EGLN1, EGLN2, EGLN3, EGR1, EIF2S3, EIF3M, EIF4B,
EIF4E, EIF4EBP1, EIF4EBP2, EIF4EBP3, ELMOD1, ELMOD2, ELMOD3, ENO1, ENO2, ENTPD6, EOMES, EP300, ERVW-1, ESR1, ESRP1, ESRP2, ESRRA, ETNK1, ETV6, FAM3A, FAS, FASN, FBXL12, FBXL16, FBXL19,
FBXL3, FBXW7, FGF2, FHDC1, FKBP1A, FKBP5, FKBP8, FLT3LG, FMN1, FMN2, FMNL1, FN1, FOS, FOXM1, FOXO1, FOXO3, FOXP3, FXYD1, FYN, G6PC1, GABARAPL1, GABARAPL2, GABRA4, GABRA6, GABRD,
GAK, GALK2, GAPDH, GCG, GCHFR, GCK, GFER, GHRL, GHSR, GIT1, GLIPR2, GNA12, GNA13, GNAI1, GNAI2, GNAI3, GNAO1, GNAT1, GNAT2, GNAT3, GNAZ, GOLPH3, GPR132, GPT, GRIA1,
GRIA2, GRID2IP, GRIN1, GRIN2B, GRM3, GSK3A, GSK3B, GSR, GTF2E2, GTF2H3, GUCA1A, GUCA1B, GUCA1C, GUCY1A1, GUCY1A2, GUCY1B1, GUCY2C, GUCY2D, GUCY2F, GYS1, HBEGF, HDAC5, HELZ2, HGS, HIF1A,
HINFP, HIPK2, HIPK3, HIPK4, HK1, HK2, HK3, HKDC1, HMGA1, HMGCR, HMOX1, HPCA, HPCAL1, HPCAL4, HPGDS, HPS3, HRAS, HSF1, HSF2, HSP90AA1, HSPA5, HSPA9, HTT, HUNK, ICAM1,
IDE, IER5L, IFNAR1, IFNG, IGF1, IL10, IL17A, IL1B, IL2, IL4, IL6, ILKAP, INF2, INS, INSYN2A, IP6K1, IP6K2, IP6K3, IPMK, IQSEC2, IRAK1, IRS1, ITGAE, ITPKB, ITPR1,
ITPR3, ITSN1, ITSN2, JUN, KALRN, KCNA1, KCNIP1, KCNIP2, KCNIP3, KCNIP4, KCNQ2, KCTD20, KLK2, KLK3, KLKB1, KRAS, KRIT1, KSR2, LAMA2, LAMP2, LAMP5, LAMTOR1, LARP4, LASP1, LDLR,
LEP, LEPR, LIMK1, LIN7A, LMO2, LOC102724560, LPL, LPP, LRP1, LRRC4B, LRRK2, LUC7L, LYPLA1, MAP1LC3A, MAP1LC3B, MAP2K1, MAP3K7, MAP3K7CL, MAP7D2, MAPK1, MAPK11, MAPK12, MAPK13, MAPK14, MAPK15,
MAPK1IP1L, MAPK3, MAPK4, MAPK6, MAPK7, MAPK8, MAPT, MARCKS, MARK4, MAT1A, MBD4, MCL1, MCU, MED31, MEF2A, MEF2C, MELK, MIP, MITF, MKRN3, MLST8, MLXIP, MLXIPL, MLYCD, MMP9,
MPZ, MRAP, MRAS, MRPL15, MSRB2, MTCL2, MTOR, MTRR, MYBL2, MYC, MYL1, MYL10, MYL11, MYL12A, MYL12B, MYL2, MYL3, MYL4, MYL5, MYL6, MYL6B, MYL7, MYL9, MYLK, MYLK2,
MYLK3, MYLK4, MYO18A, MYO7A, MYO7B, MYO9A, MYO9B, NAA25, NABP1, NBR1, NCALD, NCS1, NDOR1, NEUROD6, NFATC1, NFKBIA, NGF, NIM1K, NKX3-1, NOL6, NOS1, NOS2, NOS3, NOX4, NPR1,
NPR2, NPR3, NPRL2, NPS, NPTN, NPTX1, NPY, NR4A1, NRAS, NRDC, NRF1, NRGN, NTRK2, NUAK1, NUAK2, NUS1, OBSCN, OCM, OCM2, ODC1, P2RX4, P2RX7, P2RY6, P4HA3, PACSIN1,
PAK1, PAK2, PAK3, PAK4, PAK5, PANK3, PAPOLA, PAPOLG, PASK, PCK2, PDGFB, PDP1, PDSS1, PEX1, PFKFB2, PFKFB3, PFKM, PGBD4, PGC, PHAX, PHKA2, PHLPP1, PHLPP2, PI3, PIK3C3,
PIK3R4, PIM1, PIM2, PIM3, PIN1, PIP4K2C, PIRT, PKDREJ, PKM, PKMYT1, PLEK, PLEKHG3, PLEKHH1, PLEKHH2, PNCK, POMC, POR, POTEB2, POTEC, POTED, POTEE, POTEF, POTEG, POTEH, POTEI,
POTEJ, POTEM, PPARA, PPARG, PPARGC1A, PPM1E, PPM1F, PPM1L, PPME1, PPP1CA, PPP1CB, PPP1CC, PPP1R13L, PPP2R2C, PPP2R5A, PPP2R5B, PPP2R5C, PPP2R5D, PPP2R5E, PPP3CA, PPP3R1, PPP3R2, PPP6C, PRKAA1, PRKAA2,
PRKAB1, PRKAB2, PRKACA, PRKAG1, PRKAG2, PRKAG3, PRKAR1A, PRKAR1B, PRKAR2A, PRKAR2B, PRKCZ, PRMT5, PRSS57, PSKH1, PSKH2, PSTPIP1, PTCHD1, PTEN, PTK2B, PTPA, PTPRZ1, PVALB, PXN, RAB18, RAB3IL1,
RAB3IP, RAB7A, RAC2, RAG1, RAG2, RALA, RALB, RALGPS1, RALGPS2, RANGRF, RAP1B, RAPGEF1, RAPGEF3, RAPGEF4, RARA, RASD2, RASGEF1B, RASGRF1, RASGRF2, RASGRP1, RASGRP2, RASGRP3, RASGRP4, RB1CC1, RBM41,
RBM5, RCVRN, REN, RHBDL3, RHEB, RHO, RHOA, RICTOR, RIMS1, RIMS2, RIOK1, RIT2, RNF10, RNF123, RNF215, RNF8, RNPEP, ROCK1, ROCK2, RPLP2, RPS25, RPS6, RPS6KA1, RPS6KA2, RPS6KA3,
RPS6KB1, RPTOR, RPUSD4, RRAD, RRAGA, RRAGB, RRAGC, RRAGD, RRAS, RRAS2, RREB1, RYR1, SCARA5, SCGN, SCRIB, SELE, SEPTIN4, SEPTIN5, SERPING1, SFN, SGK1, SGSM1, SGSM2, SGTB, SHTN1,
SIAE, SIK1, SIK2, SIRT1, SIRT3, SIRT5, SLC12A5, SLC1A2, SLC1A7, SLC25A14, SLC25A30, SLC27A1, SLC27A6, SLC2A1, SLC2A10, SLC2A12, SLC2A13, SLC2A14, SLC2A2, SLC2A3, SLC2A4, SLC2A6, SLC2A8, SLC36A1, SLC36A4,
SLK, SLMAP, SMAD3, SNCA, SOD2, SOS1, SOS2, SPATA21, SPEG, SQSTM1, SRC, SREBF1, SRM, SRRM2, STAT3, STAT4, STEAP4, STIM1, STK11, STK17A, STK17B, STK33, STK40, STRADA, STX1A,
SYAP1, SYN1, SYN2, SYNJ1, TAC1, TBC1D1, TBC1D4, TBC1D9, TBC1D9B, TBX21, TEN1-CDK3, TESC, TFAM, TFE3, TFEB, TGM2, TIAM1, TIMP1, TMPRSS2, TNF, TNFRSF8, TNNC1, TNNC2, TNS1, TP53,
TPM1, TPM2, TPM3, TPM4, TRIB1, TRIB2, TRIB3, TRIO, TRNAU1AP, TRPC4, TRPC5, TRPM3, TRRAP, TSC1, TSC2, TSG101, TSSK1B, TSSK2, TSSK3, TSSK4, TSSK6, TTC8, TUBGCP3, TUBGCP4, TWF2,
TXK, TXNDC9, UCP2, UCP3, UEVLD, UHMK1, ULK1, ULK2, USP32, USP4, VCAM1, VEGFA, VGF, VPS36, VRK1, VRK2, VRK3, VSNL1, WDFY3, WDFY4, WDTC1, WEE1, WEE2, WIPI1, YWHAB,
YWHAE, YWHAG, YWHAH, YWHAQ, YWHAZ, YY1, ZBTB11, ZC3H12A, ZFYVE1, ZFYVE19, ZNF366, ZNF568, ZNF77, ZSCAN31
